# Rapgefl1

Organism: Mus musculus
Source: miEAA, miRTarBase mature

microRNAs (8):
- mmu-miR-17-5p
- mmu-miR-19b-3p
- mmu-miR-340-5p
- mmu-miR-466f-3p
- mmu-miR-466q
- mmu-miR-467f
- mmu-miR-6420
- mmu-miR-669c-3p
